# STAT3 (part 2 of 4)

Organism: Homo sapiens
Source: Harmonizome dataset ENCODE Transcription Factor Targets
Set type: transcription factor
Association: target gene-transcription factor associations by binding of transcription factor near transcription start site of gene
Measurement: transcription factor DNA-binding by ChIP-seq

signal transducer and activator of transcription 3 (acute-phase response factor). The protein encoded by this gene is a member of the STAT protein family. In response to cytokines and growth factors, STAT family members are phosphorylated by the receptor associated kinases, and then form homo- or heterodimers that translocate to the cell nucleus where they act as transcription activators. This protein is activated through phosphorylation in response to various cytokines and growth factors including IFNs, EGF, IL5, IL6, HGF, LIF and BMP2. This protein mediates the expression of a variety of genes in response to cell stimuli, and thus plays a key role in many cellular processes such as cell growth and apoptosis. The small GTPase Rac1 has been shown to bind and regulate the activity of this protein. PIAS3 protein is a specific inhibitor of this protein. Three alternatively spliced transcript variants encoding distinct isoforms have been described. [provided by RefSeq, Jul 2008] (NCBI Entrez Gene Database, 6774)

Genes, continued:
GPCPD1, MID1, KDM4D, SLC13A2, PCBP2, GLI3, PAIP2B, MIR557, MPP1, KRT80, MUM1, CBLB, GBP2, FGF5, ARF3, SIX2, LONRF1, RACGAP1P1, MIR30E, CCDC61, GLB1, ELOVL4, GPRC6A, BRF1, NAPB,
C1QTNF3, MIR3064, ELF1, PRR30, CASD1, FAM114A1, ATP9B, ART4, CD3G, LINC00574, DNAJA3, FAR1, CIMIP2C, FUNDC1, NANS, MYO19, RCN1, S100A3, MIR376A1, MED15, GET4, MORF4L1, RNF31, H2BC13, SCIN,
DNPH1, RSBN1L, IFT52, NRXN3, SAT2, ANKMY2, AMZ2, GYS1, PHYHIPL, MICAL1, PLOD2, PPWD1, PI4K2B, GPR180, PFKP, HEXIM1, CNOT2, RAB22A, ICA1L, CPB1, AP3M2, MIR4679-1, ASPH, PTBP3, RNF121,
PTPRM, REXO4, ACTBL2, HS2ST1, MTG2, BACH1, EVA1C, PPP2R2A, PPIB, FAM114A2, BAP1, ARPC1A, LMBRD1, SENP7, DEFB126, CNGB3, FOXC1, PKMYT1, GLUD1, CELF1, EFCAB9, SLC25A4, FDX1, MRPS17, RTN3,
RNU5F-1, RUNDC1, FXR2, CALM1, HAO2, OSBPL9, ASRGL1, BTBD18, COPS8, CTTNBP2, EXOC3L4, RFWD3, MIR4694, C17orf100, SHKBP1, QTRT1, H4C6, FAM193A, MIR3664, CLEC16A, COL1A1, SEC31B, CRYZ, CTXN1, APPBP2,
PCNT, CDC25A, NCKAP1L, CACNA1E, GPN3, SAPCD2, LOC284632, RUSC1-AS1, INKA1, SERPINB5, SNORD138, PCNX2, FAM91A1, NUDT15, MCM4, C1orf216, LOC100132356, FAM168A, BCL2L14, RPP25, GNGT2, ALDH6A1, NUDCD2, PHACTR4, PLPP1,
C2CD4D, HSPB6, GUSBP2, UQCC6, MIR1297, PUS10, IMPG1, FHIT, MIR3910-2, CES2, MIR555, CXCL3, EEF2, GNB1L, LOC554206, LOC283194, DDX18, LAD1, ANGEL1, FRYL, CKS2, RNF112, CHMP4C, AP4E1, PRR27,
GLRX5, H2AC17, RNF24, MAPKBP1, DICER1-AS1, PHF10, GPR137C, KLF9, LDAH, CDC45, HMGXB4, MRAS, INHBA, NDUFS3, EIF6, AWAT2, MERTK, RABGGTA, OR5P3, MIR569, SETD1B, FRAT1, MYO5B, S100PBP, GXYLT2,
SF1, DOK3, LYRM1, NAPEPLD, MIR764, LIN37, PRRG2, PLEKHG4, GSTM4, DMBX1, AQP5, SCN9A, MIR4474, PIGA, RUMY2, KIAA0513, PRDM4, NCK2, CLMP, CTU1, MIR128-1, CASQ1, GAA, IFI27L1, LINC01011,
PCYT1A, ARPIN, AMDHD1, CGN, LOC554223, MYT1L, DPF3, BCAP29, LETMD1, ACTR3C, MIR575, RASEF, RPS28, OR2M5, ADSL, SERPINB8, INTS5, IRF3, NUP37, CD244, MAB21L1, OR11L1, LOC100128993, AAGAB, GPATCH1,
DSTYK, IDE, ALDH3A1, DUSP13B, RNF25, AFDN-DT, CA12, FIBIN, ACTR10, NKAP, PCDH19, LINC02897, RAB23, FAM120AOS, NCAPH, CSNK2A3, GABRQ, ADAM32, NTN4, HSCB, MFGE8, KAT6A, PIM1, CDC42EP3, LOC100499489,
GLTP, RPL4, LOC494127, PPM1K, PLAAT4, LINC00482, COXFA4L3, MIR889, KIT, MLXIP, RABGAP1L, NTSR2, EPS8, CH25H, FAM117B, MIR589, MIR3913-1, AAA1, IRGQ, MXI1, NME1-NME2, GRK3, CDK17, RSPH1, RASSF5,
POLR3B, MTRFR, GGT5, OSGIN2, MEIS1, IFNG, LY6E-DT, AVPR1A, ACSM3, KLHL9, PLD5, GPR153, CD47, CASZ1, ERI2, SFTPD, DUS3L, PEA15, MIR302D, CEMIP, CCNO, DHX57, CABLES1, LAGE3, FOXN3,
BRAP, PURG, ADAM23, FAM111B, LOC643623, ASB1, CPS1-IT1, HPGDS, ARL11, GLT8D1, MMS22L, ELAPOR1, OR7E156P, GPC5, SCO2, RRBP1, ADGRF3, CEP152, KPLCE, HSPBP1, LEPROTL1, C9orf43, CDCA3, KCNN4, SLC39A1,
MT1DP, MIR613, LGALS17A, RHBDD2, ELOVL7, NLRX1, CHMP1B, GAS6, LOC154872, OSR1, LINC02393, BBS12, ACOT12, C5orf24, RBMS3, KRTAP27-1, BCL2L1, CIDEA, ETV3, PRAG1, PCYOX1, CSF2, MIR488, DOCK10, RAB4B-EGLN2,
PDK1, POLR1E, EXOC1, NDUFA7, CMC2, MRPL24, HMG20A, NDUFA6, ADAMTS6, PPP6R1, ADAMDEC1, NRM, VSIR, RANBP17, COL14A1, LRRC40, PLXNA2, NAA80, DNAJC5G, HTR1A, SCD5, DDX41, HOXA4, KBTBD2, FAH,
HIKESHI, IER2, FBXL4, RRAD, DDIT3, LOC143188, MIR4288, FDCSP, BORCS7, RNF11, GNG12, LARP4, FTLP10, MGC16275, TLNRD1, HSD11B1, LOC100133286, MGRN1, OSTM1, BCL11B, CCL1, MRPS18C, GUCY1B2, GRPEL1, DDX39A,
HDAC6, KRT14, HIRIP3, KDM7A, DBT, SCGN, RIN1, RFX7, MIR3912, HS3ST3B1, CIAPIN1, IRX5, MIR1538, RAPGEF5, GLA, PFKFB4, CCDC50, CFAP299, S100A12, FADS2, LCOR, DISP1, MEF2A, NRP1, BORA,
RBIS, CXCL2, POLRMT, DOCK7, NOL10, AKAP8L, BSN, LRGUK, DCAF12, SEL1L3, NDUFV3, HNF4G, FAM151B, COX7C, MFSD1, KHSRP, MIR4679-2, RP2, MST1P2, ATP6V1B2, MASTL, SERTAD4, CD69, NFIA, ACVR2B,
HEATR6, CEP128, MNT, LOC339593, LURAP1L, SLC1A1, PLD3, CXCL13, GTF2H5, FAM86DP, SCFD1, PPP2CB, DCAF13, SIRT2, LGALS14, HES4, ATG4A, ALDH9A1, PLEKHG3, MIR155, MTSS1, LMF2, HADHA, NUDT13, BAIAP2L1,
CCDC169-SOHLH2, MIR1179, SMIM26, RNF207, OR9I1, HNRNPL, SLC16A10, SLC39A3, LRTM3, DIPK1A, C22orf15, PRKCZ, OGDH, KLHL41, DCAF7, CYP20A1, PDZD9, CSTF3, BCAM, CCNB1, POGZ, ABCA15P, ATF2, CSTB, SLC20A1,
MIR3169, EEIG1, AQR, AGFG1, CCDC38, AKAP13, FTSJ1, FKBP9, RBM6, PAXIP1, HAUS6, PAN3-AS1, ROR2, PPP1R3C, CGAS, ARRDC3, ASB6, PMP2, SLC25A6, CTSE, DTNB, SLC6A5, CNOT6L, CHN2, CDK8,
SLC7A5P2, PPARGC1B, LINC00319, NDUFAF2, CUL2, NRN1L, SLC33A2, NCKAP5L, SLC9A3-OT1, LCLAT1, DCUN1D1, LOC100506469, COL9A1, OMD, DLX2, MIR211, ALDH18A1, LIPE, GALNT7, CTF1, PDCD1LG2, KRAS, APBA3, PRSS8, CYP3A43,
BASP1-AS1, NHLRC3, KLKP1, GC, KCNJ5, MSL3, SLC25A24, DNAJB4, EHF, NAA25, EPG5, MIR646HG, GOLGA8A, PLEKHM2, MAGOHB, POLR3C, OXSR1, ABRAXAS2, EPHX4, DCUN1D4, APOBEC3B, ECPAS, MIR519A2, CD300LD, CRK,
DHX32, RAD51D, PDK4, SERPINE2, NPL, MIR4500, BICC1, CCDC80, CAP2, ICOS, OR2M3, COA5, G3BP2, PLD2, BCHE, FAM222B, LOC100128288, CT62, BIN1, PSME3IP1, LMOD1, MSMO1, LOC100130950, ANKRD37, PHF7,
FAT3, ATP5MC3, SCNN1D, PRMT1, CSNK2A1, RPS15A, MAP7D1, MTMR1, DIAPH2, H4C2, GM2A, MCCC1, INTS2, NSUN2, MIR1245A, PRKAR2B, LOC284648, KIF3A, KRT18, LOC339975, PLA2G4F, PLK2, H2BC7, RPS10-NUDT3, HACL1,
CKAP5, MZT2B, PLEKHA4, SLC33A1, CRYBA2, MKKS, LRIG1, DNAAF9, SELENOK, DLX1, MIR586, RNASEL, NUPR1, GPRC5B, SCARNA16, SEMG2, LAMB2, SPINDOC, MIR449C, MTFP1, PGS1, HACE1, CRYAB, INSIG2, PDZK1,
NFKB1, C8orf82, NR6A1, GUSBP11, RASA1, INPP5D, RBM41, GAB1, OR52E2, RDH13, MIR4723, DLK2, LRP1, ARHGAP21, CFAP45, SEPTIN11, PITPNM1, BCL7A, EXOSC2, LEO1, HTR7, RFC4, PRICKLE1, FAM149B1, MORN4,
BRI3, FGD6, RPS6KA3, CCDC77, MAP4K4, MS4A1, GK, PARP2, KPNA5, AHSA1, RTP1, RPS8, METTL6, ETNPPL, MAGI1, MIR4460, CENPE, LGMN, POT1, BAZ2B, PNPLA7, KLHL20, SHARPIN, CYP26C1, PSMB8,
MCM3, H6PD, ISY1-RAB43, FAM222A, MICAL2, PAIP1, RNASE7, HSPE1-MOB4, CYLC2, CXorf66, RBMXL1, FUT8, RPL3, MIR330, MARK3, RNF39, RNASEH2A, IGFL2, ADSS2, NR4A3, CLCA1, LCE1E, KDELR2, OAS2, MAT2A,
CTC1, PARD6B, QSOX1, NDE1, MIR4451, CARD14, MRPL35, KCNK4, DRC10, RNF13, GIT2, IGFBP3, MIR9-2, HEATR5A, NINJ1, PAPSS1, RC3H2, C1orf162, LOC100506713, SLC6A6, NAA16, MGST1, NOXA1, RPSA, C5AR1,
ADCY4, TEDC2, RBAK-RBAKDN, AHSG, PES1, CFP, PCDHGA4, SMIM29, CIAO1, PSMA6, OSGIN1, NPFF, SCML1, SCML4, MATCAP1, CREBRF, DUSP14, POMK, OR9K2, HS3ST3A1, PCDHA6, COMMD6, IKBKB, MED29, RETREG2,
MIR4325, CCDC85A, NEDD4, EIF3E, HRNR, RRAS2, CNOT1, JAZF1, LOC100506384, ERLEC1, COMTD1, CATIP, MIR3198-2, DNAJB5, LOC148709, RNFT2, DYRK1A, MIR548AD, GPR62, TMEM131L, RPL26, PDGFD, LPCAT1, MIR4634, ANXA4,
SLC25A27, CREG2, HK2, FHIP1A, PWWP3B, SLC38A10, CDC42EP4, BACE1, CAPN2, MAPK1, CWC25, ELOVL5, BAX, CPA4, IFITM3, KRTAP13-3, OR5F1, CTR9, MSLN, FAM20A, NEU2, OTULINL, PLA2R1, ENTR1, SHISA5,
AFAP1L1, MECOM, DALRD3, PTPN11, KRT20, MIR134, ITGB6, MAL, PCDH20, PRP4K, GDPD1, HSDL1, LOC730668, CEP192, DHRS1, EPB41L2, DENR, MIR568, SHC2, MIR4674, H2BC4, CERT1, MYCL, COX11, IGSF9,
ATF1, RIOK1, SLC49A4, ATOSB, MIR3134, SLC38A9, MIR4442, MIRLET7G, NPS, MUL1, PJVK, ACSF2, PIK3R4, MKS1, ESYT1, ATP6V1E1, PSMC6, F11R, LAP3, KGD4, CALHM2, FERMT1, PLBD2, EHD1, KLHL27,
RHBG, NAT9, KCNJ10, RIPK2, PTGFR, ALS2CL, AGAP1, DACT1, OR9G1, EMD, DGLUCY, ASB5, PARP14, LOC100507387, ARRB2, MRPL57, LRRC3C, FTSJ3, ARL1, DZIP1L, ESRRA, REEP3, PPFIA3, SIRAL1, CTNNA1,
CSF2RB, GALE, ROBO2, IDH3G, HAPLN3, CNOT3, SNORD139, GLIPR2, SH3BP4, BRD8, FAM117A, DRICH1, LINC00317, ELP4, GTPBP8, MTHFD2, PFDN4, ARSD, FBXL5, CFAP221, C5orf46, IFT122, SLC61A1, MTRNR2L3, ITCH,
SLC39A14, PMM2, NIPSNAP3A, RSU1, ADGRF1, GADD45B, CACNA2D1, MOCOS, ARMC2, LOC100506393, MIR567, PQBP1, RDH10, PABPC4, FIGN, CPLANE2, MIR3188, IGF2-AS, CD101, DGKE, NSMCE4A, PSMD1, CDCA2, C1orf198, OR2AT4,
ANAPC15, PSMD6, PROM2, SETD5, PEX11B, PITPNA, PIP5K1A, ESD, SLC20A2, MIR208B, ACSS3, MIR548B, METTL25, E2F7, CIAO2B, CLYBL, KRTAP12-3, VCF2, NECAP1, PIGF, MIR3191, MIR106A, CCNDBP1, BLOC1S5, H2BC11,
SIRT5, MIR1539, CCDC141, ABHD5, PIBF1, RPP14, RPS6KB2, ATXN7L3B, PREP, MED27, MUC13, LRRC47, CRACDL, RPL17, LOC100422737, DPPA4, MANBAL, GDF15, CEP112, EPHA10, BHLHE40, NAV2, PTPN6, NETO2, AGO2,
DARS2, GRHL3, CSRP2, DNAJC3, OBI1, PTGES2, RAD51C, ADIPOR1, PGD, SIPA1, FGR, NUP98, PDZD11, MTNAP1, ARHGAP40, COL11A1, LOC100506801, H3C3, AKR1D1, NDUFB5, ACO2, ASB8, RPS5, HSPA2, ACADVL,
COL6A3, LGALS7B, AP1S3, ATRN, SLC13A5, C3orf85, CNPPD1, HTR1D, CYP2C18, LENG8, GLYCTK, GTF2E1, OR3A1, C12orf57, MAP7D2, CIT, LOC100129917, MRPL27, MAML1, NRGN, PGAM2, NALCN, P2RY8, RAB6A, REEP1,
PITHD1, MSGN1, CDC42, DEK, ANKRD31, SACK1F, F5, PDE7A, MIR4748, CCNK, RPP38, DESI2, LINC01555, AKR1C1, CXCR3, PIGK, MIR570, RNF38, RBM22, GRPR, FAM228A, DTX4, IFNK, ARB2BP, CFAP97D1,
NDUFB10, GAPVD1, MECR, PTGFRN, RPL17-C18orf32, NCR3LG1, FAP, COX5B, OAZ3, RABGAP1, JUN, MAN1B1, GNG5, ORMDL1, MIR4475, GEMIN7, CXCL8, PTMA, ANKRD7, PELI1, GFER, MIR548C, MIR759, APEH, NEK1,
PRDM10-DT, SLC16A2, RHEB, PDCD6, RIGI, IL17A, FAM193B, ETFDH, LOC100303749, RBM43, DSP, KDM4C, MIS12, PARP4, IL1RAPL1, PLK3, FANCD2, HDAC4, MIF4GD, MAIP1, GNPTAB, MARVELD3, MTMR11, PFN3, MGC72080,
OR52E4, PEX2, LOXL2, DSG3, SHISAL2B, RPS13, MIR3945, ENTPD3-AS1, METTL16, ITGA11, GGT7, MIR130B, JMJD8, ANAPC16, IFNAR1, CDC34, MIR1244-3, PDZRN3, NDUFA5, RPL39, GPR3, ADAM30, NUP93, INPP5K, MYH15,
ARPC4-TTLL3, ATM, AFMID, LOC100506844, ANKLE1, OCEL1, COL4A2, CLRN3, PLEKHA8, BIK, DSE, NAB2, LMNB2, ENSA, MIR1278, NUP160, MIR4280, CSRNP2, MALAT1, SLC25A37, ATPSCKMT, GGNBP2, PEX19, PPM1H, MX2,
ALDH3A2, MUTYH, RPS3A, DDN, LEF1, CD36, CCNG1, PIK3CA, IFI35, CYP3A7, ATL3, PLEKHG2, CMPK2, DCDC2B, ENTPD2, BMI1, RAB26, PHIP, ANAPC10, PIGP, H3C6, ARID5A, ADA2, CLN6, KRT23,
RAD52, MIR4420, PAK1IP1, MAP3K1, NOTCH1, NUP210P1, CLPB, MCAM, RCCD1, MNAT1, CFAP70, HBA2, CIP2A, BCL6, ANTXR1, ATP11A, RBBP4, PIR, PAFAH1B3, MAP3K14, CCDC63, GUSB, MIR3974, KLHL24, ASCC2,
TMEM272, LPO, LOC100129148, NXF4, CCT4, PRDM15, MS4A6A, MYL5, CCDC86, C9orf85, HIVEP3, LIN52, NADSYN1, MRPS10, ACSS2, SASH1, POMP, PARVA, MX1, RTF2, RAB10, MPDU1, NEK3, PSEN1, MYBBP1A,
NXT2, HNRNPA0, EHBP1, PANK1, ENPP1, BRPF3, PPP3CC, HMOX2, PCED1A, RAB43, CCDC138, GADD45GIP1, PCSK4, FLT3LG, MAGT1, MIR939, CD86, GALC, PABPN1, QRSL1, NUDT22, DGCR2, ADGRG7, CISD3, PCK2,
MIR1260A, LOC100287036, LNX1, MITD1, NEO1, MIR4500HG, EBF1, MYO18A, LOC152225, ANGEL2, RBM18, MGAT4C, LRCH3, RNF20, SLC17A5, OR2F2, CDR2L, MIR450A1, CNNM2, LDHB, NTF4, FBLIM1, SLC12A8, DCAF15, KTN1,
ECH1, NEURL1, PZP, MYDGF, COQ5, KPNA4, PARVG, MAFG-AS1, NUP42, CHM, SAMD12, MED24, RAF1, SAA2-SAA4, GIMAP8, CENPH, KIRREL1, OGFOD3, CD164, BPI, NBEAL1, CEBPZ, KRT75, LAMA3, CPOX,
OR5T1, LOC100507391, CENPA, SIX4, BDH2, POPDC3, BLOC1S2, SLC30A2, ARHGAP5-AS1, RAD23B, MIR4482, GDA, DNM1L, MTBP, FXYD5, KIAA0753, C11orf52, COL17A1, IL17RB, RHOBTB3, POLR3GL, NIP7, GBP6, EIF4A1, SH3RF3,
LOC100134368, ANKRD17, SCAMP3, ARHGAP45, PRND, MIR3917, FASTKD3, C1R, C8orf74, MIR664A, GZF1, KMT2E, S100A2, MIR3143, NPSR1, CAPN15, DIP2A, LSM5, POC1B-GALNT4, DNAJC28, LMO2, CREB3, KY, MIR199A2, C20orf144,
MTRES1, CCT3, FDFT1, P4HTM, PLAGL2, LOC441242, PTPRC, PDCD6IP, NCOA1, AGAP2, BCL11A, NEU3, CEBPA, RAD9B, MIR577, MIR591, CCDC47, GUCY2D, CLK1, PYCR2, DNAJA2, POP4, MIR3978, CENPS-CORT, SAMD10,
INSL6, METTL3, PCDHGA11, CDCP2, FADD, SAMHD1, ARHGAP19, CELSR1, FGF8, SEPTIN9, NOP58, PRC1, DDIT4, DMTF1, HDGFL2, RBMS1, SLC13A4, RAB11FIP3, RBM26-AS1, OVCA2, ARHGAP22, SHISAL1, PISD, NME5, MORC4,
LOC100507389, EPM2A, CCDC71, MAP1LC3C, NUP54, NME8, CCDC78, PLCG1, NUDT21, COPS2, LOC100130880, C19orf12, DHX33, FLVCR2, PELP1, CACNA1I, RAPGEF1, A2M, CRYGC, GRINA, SFTA1P, CEACAM1, MIR221, CMTR2, FLCN,
SLC67A2, GPBP1L1, RAB3GAP2, DSG2, PGCKA1, GMFB, G2E3, PAPLN, RPAP1, MCRIP1, BTC, ECI2, RXFP4, PRIMPOL, SLC30A7, GPKOW, RNPEP, GATAD2B, MTA3, DEXI, MIR3126, ARL6, R3HCC1, LOC339874, PROSER3,
PCED1B, CPN2, DISC2, FGFR1OP2, CAPN9, RALB, FOXI3, CIART, SFT2D2, MIR3926-2, PPP3R1, NOL11, PMM1, AKT1S1, BBS4, RNF125, MED13L, SLC22A25, BANF1, CEP295, IFITM2, MIR3615, MAK16, CCDC24, ITGA10,
FUBP1, CCDC34, MS4A4A, QPCTL, SDHAF1, PSMD11, TENT5A, CPLX2, NRDC, SLC35C1, LOC100129931, MIR378F, SLC9A6, DICER1, RRAGA, BDKRB1, SIK3, DAB2, NCAPG2, ARMC8, FLJ37035, PRR19, NDST2, MIR205HG, FAXDC2,
GTF2E2, E2F1, SCLT1, PLS1, KIFBP, RAB11A, S1PR4, FKBP4, FANCE, PTPN22, PKIA, INPP4B, PRCC, CCDC171, KLHL8, ACADL, CSGALNACT2, PRDX2, ARB2A, RAB11FIP2, POC5, LSR, GAR1, HHIPL1, LRP5L,
PET100, CCR2, PRAF2, NBPF15, HMGN5, COX18, MCOLN1, HMGB3P1, ANKRD40CL, EXOSC7, RRP8, SH3GLB2, CCDC87, DNAJB6, LOC100507577, MIR3649, APOBEC3A, KRTAP3-1, MIR4276, MIR497, SEC61A1, CEP89, ESCO2, LOC100134868, NCOA2,
FYCO1, NLRP3, RBM39, IGFBP5, LOC100507377, BLZF1, MIR3189, IRF4, PSMB3, SELENOH, LOC93622, IGIP, RBMS2, NCK1, S100A9, MIR1260B, AXL, GFOD2, PKD2, CCDC149, BRAF, CD151, DUS2, ANKRD49, H1-10-AS1,
EHD4, CLVS2, OSBPL11, CABIN1, RHEBL1, CA14, ODC1, GOLGA1, PCDH1, ARRDC4, ELAC2, HNRNPF, LIG1, NTMT1, FLYWCH2, NCOA3, PROSER1, LAPTM4A, GLOD5, CDC20, DBI, SACM1L, SAFB2, MCL1, NADK,
MAP4K1, MBD4, ETV1, NEURL2, ARID4A, SH3BGRL3, FAM161A, ELF3, PYGM, MIR3184, NR2F2, NDUFA10, FCGR2A, DUSP4, DHRS7, PSEN2, DENND4A, LCORL, PPP2CA, DAPK3, CLEC17A, LINC00426, NPPA-AS1, MIR920, HDAC8,
SLF1, NANP, GPM6A, ADA, H2AC11, RNF168, GLMP, SHROOM3, NDUFB2, CENPO, PDCD5, LOC100270746, SLC22A12, FCER2, CDK10, PCDHB16, SHPRH, SELPLG, LOC100507634, EHHADH, PPP4C, ADORA3, PSMA3-AS1, PALLD, SEL1L,
DLC1, PBXIP1, GOLM1, CLEC2A, LRP5, ARFGEF1, INTS6, IMPDH2, C1orf21, RSF1, FLJ33534, IL36R, COL13A1, GOLM2, MYO1B, LINC00239, DNAH2, ALKAL2, IL21R, LOC100505718, OSCAR, MIR4796, MIR505, NIT1, RAPH1,
FKTN, PAF1, PPIL2, H2BW1, MRFAP1L1, RORA, SCN1B, PPP3R2, ATG2B, KLHL1, ARFIP2, DDA1, CSN1S2BP, MRPL2, LINC00471, PSMB2, GBP1P1, CFAP69, IFRD1, ARL2, DLD, ANGPT1, RABL6, ECM1, LEKR1,
HOXA5, DEFB112, ARHGAP11A, CLN8, DDX19A, CCM2, C1orf146, CDRT15P3, RNF208, EIF2D, SLC19A3, HCG25, MIR185, CANT1, CBL, SLC45A4, RNF103-CHMP3, LRRC45, MIR580, RCC1, DIXDC1, ANP32E, ING3, C2orf69, IL17C,
OTUD3, KCNN1, PSMD2, ATIC, BMS1P4, CCDC146, IMP4, SEC23A, SCAI, RHOC, CYFIP1, RSL1D1, LOC727896, FMR1NB, NOP9, APC, MYADM, BIN2, ARHGAP19-SLIT1, MIR425, CCDC174, MIRLET7D, PCM1, EPHX2, MIR629,
CSNK2A2, PRR16, SH2D4B, ORMDL3, DPYD, IFT20, NUMB, MTR, MORN2, NUDT16, KATNB1, FAM8A1, EML2, ITPKB, GLOD4, PHF11, RANGAP1, KMT2D, SLC7A7, ASAH2, ATPAF2, MRPS21, PRKRIP1, CYFIP2, ACOT7,
SLC30A10, C11orf58, CEP85, NBPF10, DIDO1, MIR448, COL18A1, AZIN1, ALG1L1P, NOA1, SAMM50, C1orf116, CD80, FBXO16, NOC3L, ATXN7, POP7, MEST, PHPT1, EGR3, MND1, HNRNPD, RUVBL2, KCNS3, ATP10D,
LOC100507373, LDB1, RRP12, INAFM1, PRDM10, CYP4F2, PLCXD2, OFD1, LOC283299, FAM76A, ALOX5AP, FAM161B, MANSC1, ASAP1, LOC100506083, HIF1AN, MSRB1, CCDC191, MIR4275, CCAR1, ANKRD13D, RNF144A, CREG1, RCSD1, GEMIN5,
BAZ2A, CDK12, RTL8C, IL1RAP, LUC7L3, CNNM4, COIL, DCLK1, DNAJC4, MED18, RPL10, PRIM1, SIAE, C1S, GPAT3, MIR3175, SERPINI1, SLC25A25, PXT1, LOC100507557, MICOS10-NBL1, C11orf91, MBOAT7, PRKAG1, FSD1L,
LSM3, PGM2, RALBP1, H4C11, RHBDL1, ISCU, SH2B1, RSPH14, CEP44, SEC61B, FAM3C, BAZ1A, NPTX2, DSEL, DCTD, SHLD1, GTF3C3, HIF1A-AS2, SLC25A28, IL20, HAPLN1, CCDC6, KIF1B, FUCA1, PCDHB7,
DNAAF2, ATXN3L, METTL14, MIR4282, NEMF, EPAS1, CBLN1, MYC, FUS, SLC46A3, ATG16L2, FAM111A, SGCD, CCDC107, LAMA5, SLC25A20, POLQ, CHCHD3, LOC285626, ABRAXAS1, ARL2BP, HELQ, NEK6, NDUFS4, GOT2,
PI4KB, DENND2C, APMAP, IRAK1BP1, GEMIN8P4, CMTM6, BANP, LINC00460, RAI1, FAM220A, MIR181A2HG, CCNC, RBM19, VPS50, CALR, MRAP2, MIR548X, CEP78, ANXA2R, CNTNAP1, MAP4, LAMTOR5, KIAA1586, MIR4328, SETD9,
DHX29, MIR1915HG, APLF, MLH1, CAHM, MRPL20, ADNP, MBLAC2, EAF1, PPIP5K2, LRATD2, LIN54, AKT3, HOXB6, GMCL1, CTBP1, RPS12, PRDX6, RAET1G, JMY, MED10, OR2A14, NOP14, JHY, PGGT1B,
BLOC1S1-RDH5, GPR37, PPP2R5E, SCOC, LINC00235, MESD, C22orf23, C10orf88, PLK4, HNRNPR, ETNK1, MRPS23, PLCB1, CDK5R1, NAIF1, AP4S1, G6PC2, MEX3A, RFX1, C19orf47, EWSAT1, NEK4, ACCSL, MUS81, SDF2,
LRRC46, ARFRP1, PDF, MIR644A, ISYNA1, ATOX1, RAD54B, LINC00229, BRD4, COG2, MTMR10, MAB21L3, GLYATL1, NR3C2, IL4I1, CCNL2, HS3ST5, CD164L2, KRT39, GPD1L, GSG1, LINC01148, EPHA6, TEX47, CEP20,
CHRNA5, HSPBAP1, SLC7A13, EREG, NCRUPAR, GTF2A2, GLIS3, DIRAS1, ERMP1, NOP53, MYCT1, HINFP, KAT5, ASB9P1, OR51B4, SLC35A5, MIR654, MTMR12, CPSF2, LLGL2, CD300A, PRR5L, KRABD3, AP3B1, PSTK,
PPP6R2, ENAH, PRKAR1B, MOB3A, DDX55, RAD21, CNPY4, DHX30, CCP110, SKA1, RGL1, MIR539, LIPT2, CYSRT1, HSD17B6, LDOC1, SIRT4, SENP1, FKBP14, AUH, BAG3, INKA2, PAWR, HEXA-AS1, BOLA1,
HBG2, RPL38, KLRG2, CEP43, ABCC3, PPP1CA, EEF1G, NGEF, LOC389765, PYROXD2, FKBP5, KRT6A, NPFFR2, RAG1, GTF2A1, MMP7, MBD3, PRLR, PDGFRL, MORC2, RPUSD4, BCL6B, HNMT, SIM1, ADORA1,
LOC100289656, DBF4, CHMP4A, BFAR, PDPK1, CTSH, CFAP61, BFSP1, NR1H3, SLC22A5, NECTIN3-AS1, MOSPD1, KRT15, MRPS33, PCGF6, SETD1A, BET1, SPATA31G1, ADCY8, POU2F3, DIS3, LINC01621, SETMAR, PADI3, LTBP4,
MIR1276, POLB, FPR1, HADH, ABCA2, MIR3142, MYLK-AS1, BIRC3, ABCB4, LINC00113, KIF2C, CEP135, GNGT1, LIAS, OSTF1, RFLNA, GZMB, GLE1, SECISBP2L, GABARAPL2, KIAA1328, HAS2-AS1, MANSC4, C1GALT1, MOB2,
CD58, DST, CNP, STEEP1, NCEH1, REXO6P, SAE1, BIN3, RAVER1, PLCH1, CCT6B, NKAPD1, ABTB2, LINC00313, COG1, SLC30A6, ATRNL1, GSTA3, KRT6C, INAVA, CLK4, LDLRAD1, HARS2, MIR3688-2, B4GALT2,
FBXL20, RDH16, EPHA5, ODR4, LOC100507156, SPEN-AS1, LOC90784, JAGN1, LOC81691, C1orf220, POFUT1, RBFA, HSDL2, CLN3, CLDN25, SELENOV, CCDC184, SCG2, SLC8A1, MTFR1L, HNRNPLL, RHOA, ODF2L, FRMPD1, SLC49A3,
PRX, EVL, AK2, POLR2A, RAB17, ADAM15, OTUB1, MIR4651, BICD2, NECAB1, COX15, ARHGAP33, PHLDA3, RBM27, LOC145474, MAST1, NKTR, CEP72, CDON, KCNQ3, CD2AP, CCL5, CBX1, NUDT9, RHNO1,
MFSD12, MAEL, HNRNPA1P10, CYTH1, ACTL7A, NUCLEOLIN, FKBP15, MIR20B, ARHGAP17, MAF, EXOG, APPL2, AACS, MIR4426, GNAL, ARPC3, MIR138-1, SKIL, OR11H4, RPS24, SLC22A24, LRRC28, RIF1, INIP, DOLK,
CLRN1, CBLC, MED30, RRM2B, ARRDC1, CASC3, MT1M, SEPTIN10, RCHY1, SLC10A7, NXN, AHSA2P, RNF141, MARS1, PARM1, PRB4, PPM1F, SAP30BP, C2CD3, MIR4716, LINC00184, BRPF1, GLIS3-AS1, MRPL38, NAE1,
KIF26B, MOB3B, RNF14, AKAP10, GCFC2, MIR4713, LPP-AS2, POC1A, RPL18A, MTREX, ELL2, C10orf71, CRIP3, DHFR, GLIS1, DHX9, BUB3, ZBED8L, PPIC, SLC9A1, FBXL7, COX6A1, RHOV, SLC22A8, MIR7-3,
GPRIN3, API5, PVRIG, S100A8, HNRNPU, FGF10, HES6, CHST3, LINC02693, CACTIN, IFIH1, PLAAT3, OMG, DLGAP5, COXFA4, HTR2A, ATP8B1, RPH3AL, PUDP, RPL24, CCL4, LOC284009, NRBP1, MIR4287, SCNN1A,
ERN1, SLC60A2, COX7A2L, MAFK, MYLIP, ATP6V0B, ATP6V1F, CDCP1, ABITRAM, MIR212, CSF1, MAMLD1, RBM48, ITPKA, MFAP1, HAGHL, NRP2, SARNP, CTNND1, ANO6, JAK1, CDV3, CBX3, NIBAN1, MTF2,
CCPG1, ASXL1, RNF214, POMT1, MIR23C, BTBD10, HDIP1, GSDMD, DHRS7C, AADAT, ABCA6, ANXA2, PC, MATN1, RWDD1, ANKRD1, ARMC6, LCE2C, EIF3B, KIF14, SEC22B, ARIH2OS, RPN2, PIKFYVE, RIC1,
EMCN, NXF3, PDE6A, MCCC2, CMAS, NAA15, ACOT1, CMIP, SELENON, CSN1S1, MIR766, CRTC3, AMPD1, BDH1, SLC12A6, SLC36A4, R3HCC1L, MRPS18A, NDUFV2, SACK1H, KCTD15, CD274, METAP1D, DR1, GMFG,
CBLL1, CLU, MIRLET7I, HAPSTR1, CUL1, FGFBP1, ITSN1, BAHD1, C6orf89, PRUNE1, PGAP2, PRPF6, IRAK4, GATAD2A, RPL13AP5, SPMIP5, ACTR3, SCIMP, GAPDHS, DPF2, MIR4653, POLR3A, MIR1292, OR4K1, MPHOSPH6,
CLASP2, COA3, TSLIG3B, MAP3K6, TNFRSF10A-DT, SLC27A2, PKP4, MIR3662, AARSD1, KLHDC9, LEPROT, FOXD2, BBS9, SEC14L5, RBBP8, DHRSX, CHD2, BROX, MIR1207, SKA2, LUC7L2, ATRIP, MIR4663, FEM1B, PPP2R1B,
AKIRIN1, POLR2M, RCAN1, OR52J3, INTU, SCARNA17, EDRF1, NDUFB4, MIRLET7A2, SEC24D, MAPDA, IQCN, RBM14-RBM4, MIR3682, ATP6AP2, AATF, MIR4687, DNAJA4, SERF2-C15ORF63, ITFG2, RMND5A, FRRS1, PERP, GFAP, PF4V1,
KRTAP19-3, SEC31A, KIAA0408, PLEKHG7, SENP6, NCKAP1, MAP1LC3B, ACOT13, IL27RA, MARK2, CNPY3, ARPC4, KDM3B, FARSB, PPP2R5C, RAE1, MSI2, CTU2, FBXL8, RPLP2, DNMBP, FRAS1, INPP5A, MIR632, MT1X,
FGB, EMC3, LINC00520, ERCC6L2-AS1, FOXO3, FLJ45079, PLA2G6, SCARNA20, FERD3L, FAXC, FKSG29, PSMB4, ANKRD30BL, PAK3, MDH2, CLECL1, RBM14, BTBD9, H1-0, KIF27, CCNT1, RIPOR3, CEP350, NKX2-5, DUSP28,
RCC2, NHP2, ELP1, PHF12, PARN, MTHFD2L, PPP3CA, KRT16, RSRC1, M6PR, SAFB, COQ6, BTBD8, NF1, REM2, CLPTM1, SLC25A13, BHLHE41, RHPN1, CEP250, CDH13, FAM20B, PLIN5, SLC5A2, CLCN2,
HHAT, ATXN3, BTF3L4, SLC25A14, MIR17, ZNF22-AS1, CTCF, HIF1A, BNC1, ERMAP, PI4KA, GGA1, ATP6V1G2, FUT2, KLHDC10, RERE, H2AZ1, CAPNS2, ARHGAP29, PML, FAM199X, IL6ST, LOC100129316, MIR1284, MIR3652,
CD3D, PPIL4, PHLDA1, NUDT7, KMT5A, FAM133A, DNAJC11, METTL2B, GRK5, MADD, LOC400655, MIR147A, AGPAT4, P2RY10, ERC2, H1-10, PTDSS1, RAB2B, PLPP2, MCUR1, CXCR1, ADH1A, SIKE1, CCR10, FCRL1,
KLKB1, SH3TC1, GPRC5A, NDUFS1, CRLS1, GRPEL2, OR6M1, KLF16, MKLN1, COX4I1, OR5AR1, PLA2G4D, GNL2, GPT2, DZANK1, BRF2, SART1, CLDND2, SLC25A53, DSCR9, PTPN14, ACTL8, RPL32P3, GLYCAM1, MIR3665,
CITED1, MIR320C1, ASPN, MR1, CDCA4, RAC2, CCDC126, HSPA8, CLEC12B, ACTA2, SERPINA13P, NOP14-AS1, MRPL16, ACRV1, CAPNS1, MEF2D, CATSPER1, LRP10, MIR301B, PCBD1, ALKBH4, MRPL3, MIR548Z, NFIX, MDP1,
MIR4492, ARHGAP18, LINC01588, EPRS1, CARD18, PAEP, MICOS10, BOP1, LRRIQ3, NNT, GSDMC, CPSF1, MSC, GPX5, SLC6A17, PLEKHF2, LRRC37A3, NFAT5, HOMER2, C11ORF48, SCAP, LOC646938, ERH, EPSTI1, SAMD15,
RAPGEF6, C6orf120, CHSY3, ASB7, CFAP144, ACTB, FASN, FANCB, DDX60, FCER1G, LHFPL2, MIR550B1, MIR1286, RNF32-DT, LY6E, GUCA2A, MST1L, LARP1B, SERPING1, DDRGK1, METTL17, DDX12P, RAB29, AKAP8, HIGD1A

Link: http://www.ncbi.nlm.nih.gov/gene/6774
